Artery - Coronary Male 50-59
Homo sapiens, Enrichr library GTEx Tissues V8 2023

Set type: genes expressed above or below average in a tissue or tissue sample
Resource: https://gtexportal.org/home/

Up-regulated or higher (89):
AEBP1, ANTXR1, ARL4AP5, ART4, ASPN, BGN, C1QTNF1, CCDC3, CCL19, CFH, CMKLR1, COL18A1, COL21A1, COL4A2, COL4A4, CPED1, CPXM2, CRIP1, CSRP2, CTPS1, ECM2, EFEMP1, ELN, FBLIM1, FMOD,
FOXS1, FRK, GJA5, GLIS2, GPR20, HAPLN1, HAUS7, HEYL, IGFBP2, IGFBP7, IL33, ITGA10, ITGA8, ITGB5, IZUMO1R, JADE1, JAG1, KALRN, KCNA5, KCNK15, KCNK17, KCNT2, LGR6, LRRC17, LTBP1,
LTBP2, LTBP4, MEGF6, MFAP4, MFGE8, MGP, MMP23B, MSC, MTHFD1L, MYO1D, NTF3, NTRK3, OGN, OMD, P4HA3, PCOLCE2, PDGFA, PLA2G5, PPP1R14A, PRDM16, PRELP, PRKG1, PTGIS, SCARF2, SMIM10,
SORT1, ST6GAL2, SUSD5, TBX18, TBX2, TBXA2R, TGM2, THBS2, TIMP1, TINAGL1, TNFRSF11B, TRABD2B, VCAN, WTIP
